Organism: Homo sapiens
Source: Harmonizome dataset CTD Gene-Chemical Interactions
Set type: chemical
Association: gene-chemical associations by manual literature curation
Measurement: association by literature curation

Genes (10):
NR3C1, ADA, UCN2, INS, GH1, CALCA, CNP, PPP1R1B, CRH, CYP17A1

Gene list: Adrenocorticotropic Hormone
Link: http://ctdbase.org/detail.go?type=chem&acc=D000324
